# TIMP2

Organism: Homo sapiens
Source: Harmonizome dataset MSigDB Cancer Gene Co-expression Modules
Set type: co-expressed gene
Association: gene-gene associations by co-expression of genes across collections of microarray samples
Measurement: gene expression by microarray or RNA-seq

TIMP metallopeptidase inhibitor 2. This gene is a member of the TIMP gene family. The proteins encoded by this gene family are natural inhibitors of the matrix metalloproteinases, a group of peptidases involved in degradation of the extracellular matrix. In addition to an inhibitory role against metalloproteinases, the encoded protein has a unique role among TIMP family members in its ability to directly suppress the proliferation of endothelial cells. As a result, the encoded protein may be critical to the maintenance of tissue homeostasis by suppressing the proliferation of quiescent tissues in response to angiogenic factors, and by inhibiting protease activity in tissues undergoing remodelling of the extracellular matrix. [provided by RefSeq, Jul 2008] (NCBI Entrez Gene Database, 7077)

Genes (45):
GCM1, SEMA3B, PSG3, PSG4, GDF15, PLAC1, LEP, FBN2, EBI3, HSD3B1, ENDOU, PAPPA2, TIMP2, SVEP1, EGFL6, ADAM12, PSG2, RHOBTB1, LGALS14, MAN1C1, PSG5, PSG7, KISS1, PSG6, INSL4,
MMP11, PAGE4, PSG1, PSG9, CDKN1C, CAPN6, IGFBP1, ALPP, CYP19A1, CSH1, MAFF, EGFR, VGLL1, ADM, CRIM1, TFAP2A, GH2, HSD17B1, PAPPA, CRH

Link: http://www.broadinstitute.org/gsea/msigdb/cards/GNF2_TIMP2
